Disease: perinatal necrotizing enterocolitis
Species: Homo sapiens
Database: Alliance of Genome Resources disease annotations
Description: ENTEROCOLITIS with extensive ulceration (ULCER) and NECROSIS. It is observed primarily in LOW BIRTH WEIGHT INFANT.
Identifier: DOID:8677
Synonyms: NEC; necrotizing enterocolitis; necrotizing enterocolitis in fetus or newborn; perinatal necrotising enterocolitis; pseudomembranous enterocolitis in newborn
Parent terms: is a Enterocolitis
Evidence codes: IDA direct assay; IEA electronic annotation; IEP expression pattern

Associated genes (28):
- BECN1 (beclin 1): marker, IEP PMID:20539009
- BNIP3 (BCL2 interacting protein 3): marker, IEP PMID:16002567
- CD14 (CD14 molecule): marker, IEP PMID:19824106 | implicated via orthology, IEA based on Cd14 (Rno)
- CD40 (CD40 molecule): marker via orthology, IEA based on Cd40 (Rno)
- CD40LG (CD40 ligand): marker via orthology, IEA based on Cd40lg (Rno)
- EGF (epidermal growth factor): implicated via orthology, IEA based on Egf (Rno)
- HBEGF (heparin binding EGF like growth factor): implicated, IDA PMID:18607263
- IKBKG (inhibitor of nuclear factor kappa B kinase regulatory subunit gamma): implicated via orthology, IEA based on Ikbkg (Rno)
- IL10 (interleukin 10): implicated via orthology, IEA based on Il10 (Rno)
- IL10RB (interleukin 10 receptor subunit beta): marker via orthology, IEA based on Il10rb (Rno)
- IL18 (interleukin 18): marker via orthology, IEA based on Il18 (Rno)
- IL1B (interleukin 1 beta): implicated via orthology, IEA based on Il1b (Rno)
- IL6 (interleukin 6): marker via orthology, IEA based on Il6 (Rno)
- MAP3K5 (mitogen-activated protein kinase kinase kinase 5): marker, IEP PMID:20716917
- MUC2 (mucin 2, oligomeric mucus/gel-forming): marker via orthology, IEA based on Muc2 (Rno)
- PARP1 (poly(ADP-ribose) polymerase 1): marker via orthology, IEA based on Parp1 (Rno) | marker, IEP PMID:21399558
- PLAUR (plasminogen activator, urokinase receptor): marker, IEP PMID:1304722
- PTAFR (platelet activating factor receptor): implicated via orthology, IEA based on Ptafr (Rno)
- TJP1 (tight junction protein 1): marker via orthology, IEA based on Tjp1 (Rno)
- TLR1 (toll like receptor 1): marker via orthology, IEA based on Tlr1 (Rno)
- TLR2 (toll like receptor 2): marker via orthology, IEA based on Tlr2 (Rno)
- TLR3 (toll like receptor 3): marker via orthology, IEA based on Tlr3 (Rno)
- TLR4 (toll like receptor 4): marker via orthology, IEA based on Tlr4 (Rno)
- TLR5 (toll like receptor 5): marker via orthology, IEA based on Tlr5 (Rno)
- TLR6 (toll like receptor 6): marker via orthology, IEA based on Tlr6 (Rno)
- TLR7 (toll like receptor 7): marker via orthology, IEA based on Tlr7 (Rno)
- TLR9 (toll like receptor 9): marker via orthology, IEA based on Tlr9 (Rno)
- TNF (tumor necrosis factor): marker via orthology, IEA based on Tnf (Rno) | marker, IEP PMID:19824106
